Organism: Homo sapiens
Source: Probes & Drugs

Targets (17):
- CA1 (carbonic anhydrase 1): biochemical pActivity 4.91
- CA12 (carbonic anhydrase 12): biochemical pActivity 6.72
- CA13 (carbonic anhydrase 13): biochemical pActivity 4.99
- CA14 (carbonic anhydrase 14): biochemical pActivity 5.99
- CA15: biochemical pActivity 6.11
- CA2 (carbonic anhydrase 2): biochemical pActivity 5.95
- CA3 (carbonic anhydrase 3): biochemical pActivity 4.94
- CA4 (carbonic anhydrase 4): biochemical pActivity 7.75
- CA5A (carbonic anhydrase 5A): biochemical pActivity 5.99
- CA5B (carbonic anhydrase 5B): biochemical pActivity 5.98
- CA6 (carbonic anhydrase 6): biochemical pActivity 6.96
- CA7 (carbonic anhydrase 7): biochemical pActivity 7.0
- CA9 (carbonic anhydrase 9): biochemical pActivity 6.92
- GRIA1 (glutamate ionotropic receptor AMPA type subunit 1): cellular pActivity 6.16
- GRIA2 (glutamate ionotropic receptor AMPA type subunit 2): cellular pActivity 6.16
- GRIA3 (glutamate ionotropic receptor AMPA type subunit 3): cellular pActivity 6.16
- GRIA4 (glutamate ionotropic receptor AMPA type subunit 4): cellular pActivity 6.16

Compound: Naspm
